GO term: IRE1-mediated unfolded protein response
Species: Mus musculus
Database: Gene Ontology annotations
Description: The series of molecular signals mediated by the endoplasmic reticulum stress sensor IRE1 (Inositol-requiring transmembrane kinase/endonuclease). Begins with activation of IRE1 in response to endoplasmic reticulum (ER) stress, and ends with regulation of a downstream cellular process, e.g. transcription. One target of activated IRE1 is the transcription factor HAC1 in yeast, or XBP1 in mammals; IRE1 cleaves an intron of a mRNA coding for HAC1/XBP1 to generate an activated HAC1/XBP1 transcription factor, which controls the up regulation of UPR-related genes. At least in mammals, IRE1 can also signal through additional intracellular pathways including JNK and NF-kappaB.
Identifier: GO:0036498
Synonyms: endoplasmic reticulum unfolded protein response; IRE1 signaling; IRE1 branch of UPR; UPR signaling by IRE1 stress sensor
Parent terms: is a endoplasmic reticulum unfolded protein response
Aspect: biological process
Evidence codes: IBA biological aspect of ancestor; IDA direct assay; IEA electronic annotation; IEP expression pattern; IMP mutant phenotype; ISO sequence orthology; ISS sequence or structural similarity

Genes annotated directly (13):
- Bfar (bifunctional apoptosis regulator): acts upstream of or within, ISO
- Dnajc10 (DnaJ heat shock protein family (Hsp40) member C10): involved in, IBA
- Ern1 (endoplasmic reticulum to nucleus signalling 1): involved in, IDA PMID:24508390; IDA PMID:25164867; ISS; IBA; 2 more
- Ern2 (endoplasmic reticulum to nucleus signalling 2): involved in, ISS; IBA
- Hspa5 (heat shock protein family A (Hsp70) member 5): involved in, IEP PMID:24508390
- Parp16 (poly (ADP-ribose) polymerase family, member 16): involved in, IEA; ISO
- Pdia6 (protein disulfide isomerase associated 6): involved in, ISO
- Ptpn1 (protein tyrosine phosphatase, non-receptor type 1): involved in, IMP PMID:15465829
- Rtcb (RNA 2',3'-cyclic phosphate and 5'-OH ligase): involved in, IEA; ISO
- Tmbim6 (transmembrane BAX inhibitor motif containing 6): acts upstream of or within, ISO
- Vapb (vesicle-associated membrane protein, associated protein B and C): involved in, ISS; ISO
- Xbp1 (X-box binding protein 1): involved in, ISS; ISO
- Zbtb8os (zinc finger and BTB domain containing 8 opposite strand): involved in, ISO
